Gene set: mastocytoma cell line
Species: Homo sapiens
Database: Harmonizome dataset TISSUES Text-mining Tissue Protein Expression Evidence Scores
Set type: tissue
Association: protein-tissue associations from automated text-mining of biomedical literature
Measurement: association by text-mining

Genes (124):
- IL2 (interleukin 2)
- KIR2DL3 (killer cell immunoglobulin like receptor, two Ig domains and long cytoplasmic tail 3)
- ZNF185 (zinc finger protein 185 with LIM domain)
- GFUS (GDP-L-fucose synthase)
- HDC (histidine decarboxylase)
- CD4 (CD4 molecule)
- KIT (KIT proto-oncogene, receptor tyrosine kinase)
- NR1I2 (nuclear receptor subfamily 1 group I member 2)
- HLA-B (major histocompatibility complex, class I, B)
- SNHG12 (small nucleolar RNA host gene 12)
- TRAC (T cell receptor alpha constant)
- TPH1 (tryptophan hydroxylase 1)
- CD276 (CD276 molecule)
- PRF1 (perforin 1)
- CTLA4 (cytotoxic T-lymphocyte associated protein 4)
- KIR2DL2 (killer cell immunoglobulin like receptor, two Ig domains and long cytoplasmic tail 2)
- CPQ (carboxypeptidase Q)
- CD58 (CD58 molecule)
- IFNL1 (interferon lambda 1)
- HLA-A (major histocompatibility complex, class I, A)
- CD80 (CD80 molecule)
- IL9R (interleukin 9 receptor)
- MMP10 (matrix metallopeptidase 10)
- THY1 (Thy-1 cell surface antigen)
- KLRD1 (killer cell lectin like receptor D1)
- SERPINA5 (serpin family A member 5)
- HS3ST1 (heparan sulfate-glucosamine 3-sulfotransferase 1)
- DHDH (dihydrodiol dehydrogenase)
- TNFSF9 (TNF superfamily member 9)
- AQR (aquarius intron-binding spliceosomal factor)
- H2AC20 (H2A clustered histone 20)
- H2AC18 (H2A clustered histone 18)
- H2AC19 (H2A clustered histone 19)
- RFX1 (regulatory factor X1)
- TNF (tumor necrosis factor)
- NCAM1 (neural cell adhesion molecule 1)
- CMA1 (chymase 1)
- SLC44A2 (solute carrier family 44 member 2 (CTL2 blood group))
- PTGIR (prostaglandin I2 receptor)
- PTPN6 (protein tyrosine phosphatase non-receptor type 6)
- CPA3 (carboxypeptidase A3)
- SUPT20H (SPT20 homolog, SAGA complex component)
- CD86 (CD86 molecule)
- CSF2 (colony stimulating factor 2)
- CD40 (CD40 molecule)
- GDF10 (growth differentiation factor 10)
- GATA2 (GATA binding protein 2)
- GZMB (granzyme B)
- VIL1 (villin 1)
- F2R (coagulation factor II thrombin receptor)
- STK3 (serine/threonine kinase 3)
- KIR3DL1 (killer cell immunoglobulin like receptor, three Ig domains and long cytoplasmic tail 1)
- SIGLEC7 (sialic acid binding Ig like lectin 7)
- CD40LG (CD40 ligand)
- PTGER3 (prostaglandin E receptor 3)
- LPCAT3 (lysophosphatidylcholine acyltransferase 3)
- STK26 (serine/threonine kinase 26)
- MIXL1 (Mix paired-like homeobox)
- ICAM1 (intercellular adhesion molecule 1)
- FASLG (Fas ligand)
- CD70 (CD70 molecule)
- KIR2DL1 (killer cell immunoglobulin like receptor, two Ig domains and long cytoplasmic tail 1)
- LYN (LYN proto-oncogene, Src family tyrosine kinase)
- RENBP (renin binding protein)
- CD8B (CD8 subunit beta)
- STAT3 (signal transducer and activator of transcription 3)
- CD247 (CD247 molecule)
- SPG7 (SPG7 matrix AAA peptidase subunit, paraplegin)
- HDLBP (high density lipoprotein binding protein)
- DYNC1I2 (dynein cytoplasmic 1 intermediate chain 2)
- CD69 (CD69 molecule)
- NDST1 (N-deacetylase and N-sulfotransferase 1)
- BCL2L11 (BCL2 like 11)
- CD44 (CD44 molecule (IN blood group))
- XIAP (X-linked inhibitor of apoptosis)
- CD81 (CD81 molecule)
- GLB1 (galactosidase beta 1)
- GCNT4 (glucosaminyl (N-acetyl) transferase 4)
- CD53 (CD53 molecule)
- FN1 (fibronectin 1)
- KLRC1 (killer cell lectin like receptor C1)
- FCER1G (Fc epsilon receptor Ig)
- ENO3 (enolase 3)
- PGM3 (phosphoglucomutase 3)
- NIT1 (nitrilase 1)
- TNFSF8 (TNF superfamily member 8)
- IL9 (interleukin 9)
- PLK2 (polo like kinase 2)
- AKT1 (AKT serine/threonine kinase 1)
- GCNT1 (glucosaminyl (N-acetyl) transferase 1)
- ITGAL (integrin subunit alpha L)
- CD28 (CD28 molecule)
- CD72 (CD72 molecule)
- IL4 (interleukin 4)
- GCNT2 (glucosaminyl (N-acetyl) transferase 2 (I blood group))
- IL3 (interleukin 3)
- CD37 (CD37 molecule)
- PTGER4 (prostaglandin E receptor 4)
- SEMA4D (semaphorin 4D)
- GNG8 (G protein subunit gamma 8)
- SRGN (serglycin)
- CAT (catalase)
- PTK2B (protein tyrosine kinase 2 beta)
- PTGDR (prostaglandin D2 receptor)
- TNFSF4 (TNF superfamily member 4)
- LAT (linker for activation of T cells)
- KLRK1 (killer cell lectin like receptor K1)
- MDM2 (MDM2 proto-oncogene)
- MAPT (microtubule associated protein tau)
- SELPLG (selectin P ligand)
- CD46 (CD46 molecule)
- MBP (myelin basic protein)
- MOG (myelin oligodendrocyte glycoprotein)
- TP53 (tumor protein p53)
- ITGA4 (integrin subunit alpha 4)
- AHCY (adenosylhomocysteinase)
- B3GAT1 (beta-1,3-glucuronyltransferase 1)
- IMMT (inner membrane mitochondrial protein)
- VEGFB (vascular endothelial growth factor B)
- ITK (IL2 inducible T cell kinase)
- TGM4 (transglutaminase 4)
- TK1 (thymidine kinase 1)
- LCP2 (lymphocyte cytosolic protein 2)
- CD7 (CD7 molecule)
